Organism: Mus musculus
Source: Enrichr library MGI Mammalian Phenotype 2017
Set type: genes associated with a phenotype

Genes (72):
- Tcf7l2 (transcription factor 7 like 2, T cell specific, HMG box)
- Gdnf (glial cell line derived neurotrophic factor)
- E2f4 (E2F transcription factor 4)
- Tns2 (tensin 2)
- Spib (Spi-B transcription factor (Spi-1/PU.1 related))
- Flt4 (FMS-like tyrosine kinase 4)
- Dnah11 (dynein, axonemal, heavy chain 11)
- Cftr (CF transmembrane conductance regulator)
- Rdh10 (retinol dehydrogenase 10 (all-trans))
- Loxl1 (lysyl oxidase-like 1)
- Wnt5a (WNT family member 5A)
- Epcam (epithelial cell adhesion molecule)
- Hsd11b2 (hydroxysteroid 11-beta dehydrogenase 2)
- Zic2 (zinc finger protein of the cerebellum 2)
- Inpp5d (inositol polyphosphate-5-phosphatase D)
- Crb3 (crumbs family member 3)
- Chuk (conserved helix-loop-helix ubiquitous kinase)
- Hlx (H2.0-like homeobox)
- C4a (complement C4A)
- Fat4 (FAT atypical cadherin 4)
- Myc (Myc proto-oncogene, bHLH transcription factor)
- Cdkn1c (cyclin dependent kinase inhibitor 1C)
- Ripk1 (receptor (TNFRSF)-interacting serine-threonine kinase 1)
- Tnip1 (TNFAIP3 interacting protein 1)
- Slc4a4 (solute carrier family 4 (anion exchanger), member 4)
- Plagl2 (pleiomorphic adenoma gene-like 2)
- Stk11 (serine/threonine kinase 11)
- Bmp1 (bone morphogenetic protein 1)
- Lep (leptin)
- Wdpcp (WD repeat containing planar cell polarity effector)
- Lama5 (laminin, alpha 5)
- Gli3 (GLI-Kruppel family member GLI3)
- Prox1 (prospero homeobox 1)
- Bdnf (brain derived neurotrophic factor)
- Runx1t1 (RUNX1 translocation partner 1)
- Smtn (smoothelin)
- Fermt1 (fermitin family member 1)
- Col3a1 (collagen, type III, alpha 1)
- Lipa (lipase A, lysosomal acid type)
- Terc (telomerase RNA component)
- Muc2 (mucin 2)
- Dlg1 (discs large MAGUK scaffold protein 1)
- Hpse2 (heparanase 2)
- Jmjd6 (jumonji domain containing 6)
- Prkg1 (protein kinase, cGMP-dependent, type I)
- Gucy1b1 (guanylate cyclase 1, soluble, beta 1)
- Nherf1 (NHERF family PDZ scaffold protein 1)
- Slc9a3 (solute carrier family 9 (sodium/hydrogen exchanger), member 3)
- Gpa33 (glycoprotein A33 transmembrane)
- Nkx2-3 (NK2 homeobox 3)
- Gfra1 (glial cell line derived neurotrophic factor family receptor alpha 1)
- Foxh1 (forkhead box H1)
- Slc12a2 (solute carrier family 12, member 2)
- Bscl2 (BSCL2 lipid droplet biogenesis associated, seipin)
- Aebp1 (AE binding protein 1)
- Pitx2 (paired-like homeodomain transcription factor 2)
- Pkdcc (protein kinase domain containing, cytoplasmic)
- Grhl3 (grainyhead like transcription factor 3)
- Igf2bp1 (insulin-like growth factor 2 mRNA binding protein 1)
- Vipr1 (vasoactive intestinal peptide receptor 1)
- Dchs1 (dachsous cadherin related 1)
- C3 (complement component 3)
- Gpc3 (glypican 3)
- Stat1 (signal transducer and activator of transcription 1)
- Ercc5 (excision repair cross-complementing rodent repair deficiency, complementation group 5)
- Wnt3a (WNT family member 3A)
- Pdx1 (pancreatic and duodenal homeobox 1)
- Spry2 (sprouty RTK signaling antagonist 2)
- Invs (inversin)
- Sgta (small glutamine-rich tetratricopeptide repeat (TPR)-containing, alpha)
- Hdac2 (histone deacetylase 2)
- Egfr (epidermal growth factor receptor)

Set: MP:0000477 abnormal intestine morphology
